Set: organelle fusion (GO:0048284)
Species: Caenorhabditis elegans
Database: WormEnrichr library GO Biological Process AutoRIF Predicted zscore
Set type: genes predicted for the term from their co-expression with genes already linked to it

Genes (200):
lgc-39, cfi-1, shn-1, madd-2, spc-1, rimb-1, ace-2, egl-19, sma-9, jnk-1, hecd-1, daf-8, daf-5, lst-6, dmsr-8, unc-18, R04E5.8, egl-10, cpna-5, C03H5.6, inx-1, nsf-1, bris-1, vab-1, rpi-2,
gpa-7, Y50D7A.8, K05F1.6, par-1, Y39G10AR.11, dip-2, rpy-1, sup-37, unc-7, ckr-2, unc-80, unc-11, plx-2, lin-14, lev-10, marc-5, dyn-1, unc-104, camt-1, egl-2, mpz-1, syd-1, unc-44, zfh-2, unc-70,
unc-10, nca-2, akap-1, trp-2, trk-1, tba-5, H10E21.5, cest-19, nrsn-1, mfsd-6, zfp-1, unc-33, dnbp-1, slo-1, ptp-3, DH11.5, dep-1, syg-1, jip-1, rhgf-1, nrx-1, gbb-1, egl-8, ptp-1, pde-3,
pitp-1, tom-1, pmr-1, egl-4, twk-39, unc-16, unc-73, dgk-1, T28B11.1, frm-3, unc-32, daf-4, rbc-2, glt-4, unc-103, lin-59, cdh-1, unc-13, F28E10.1, mca-3, F32B5.7, unc-14, hda-4, rbc-1, klp-4,
seb-3, B0198.3, Y43F8C.3, M03C11.1, aakg-1, unc-26, olrn-1, klc-2, ncx-4, Y71G10AR.4, fmil-1, ilcr-1, eat-6, M02E1.1, tol-1, twk-2, lfi-1, bam-2, mapk-15, vps-50, apa-2, bug-1, F28C1.3, ptl-1, plc-1,
dgk-5, sul-2, unc-53, cdka-1, nep-11, mgl-3, tpa-1, zag-1, mig-39, T28D6.5, B0546.3, unc-2, dgk-3, tub-2, T28D6.4, mgl-2, toe-4, let-526, pac-1, F54C8.6, tax-6, gpb-1, adm-2, magi-1, nlr-1,
jac-1, unc-31, tbc-14, nhl-2, plx-1, pld-1, dkf-2, ida-1, frm-8, mig-38, nep-21, Y71H2B.8, jph-1, gfrl-1, qui-1, aex-3, rbf-1, nhl-3, rabx-5, Y64G10A.7, grk-2, abts-3, rig-3, ipla-2, K09F5.6,
unc-36, unc-9, rgs-6, gap-1, nkb-1, rpm-1, kvs-3, ccb-1, F10E7.9, miz-1, pkc-1, unc-79, sipa-1, Y54G2A.26, gpcp-1, nhr-88, kcc-2, zoo-1, pdfr-1, C34F6.10, max-1, T04C9.1, hif-1, wdfy-3, tbc-8
